Compound: glipizide
Species: Homo sapiens
Database: DSigDB
Evidence: PubChem bioassay activity

Targets (2):
- ABCB1 (ATP binding cassette subfamily B member 1)
- NFE2L2 (NFE2 like bZIP transcription factor 2): Ratio Potency (uM) 50.4574 uM
